Athabaskan brainstem dysgenesis syndrome
Drosophila melanogaster, Alliance of Genome Resources disease annotations

A brain disease that is characterized by brainstem dysgenesis, has material basis in homozygous mutations in the HOXA1 gene.

Identifier: DOID:0050682
Synonyms: ABDS; Athabaskan brainstem dysgenesis; HOXA1-RELATED CONDITION; HOXA1-RELATED DISORDER; HUMAN HOXA1 SYNDROMES; Navajo brainstem syndrome
Parent terms: is a autosomal recessive disease; is a sensorineural hearing loss; is a ocular motility disease; is a Nervous System Malformations; is a brain disease
Evidence codes: IEA electronic annotation

Associated genes (1):
- lab (labial): implicated via orthology, IEA based on HOXA1 (Hsa), Hoxa1 (Mmu)
